Disease: mitochondrial metabolism disease
Species: Xenopus laevis
Database: Alliance of Genome Resources disease annotations
Description: An inherited metabolic disorder that involves mitochondrial metabolism dysfunction.
Identifier: DOID:700
Synonyms: Mitochondrial Disease; mitochondrial diseases; Mitochondrial Disorder; Mitochondrial Disorders; Mitochondrial Electron Transport Chain Deficiencies; Mitochondrial Respiratory Chain Deficiencies
Parent terms: is a inherited metabolic disorder
Child terms with annotated genes: Bjornstad syndrome (1); coenzyme Q10 deficiency disease (14); deafness-dystonia-optic neuronopathy syndrome (1); combined oxidative phosphorylation deficiency (73); multiple acyl-CoA dehydrogenase deficiency (4); mitochondrial complex I deficiency (52); mitochondrial complex II deficiency (6); ethylmalonic encephalopathy (2); hypomyelinating leukodystrophy 4 (2); mitochondrial DNA depletion syndrome (35); multiple mitochondrial dysfunctions syndrome (15); neurodevelopmental disorder with cardiomyopathy, spasticity, and brain abnormalities (2); developmental and epileptic encephalopathy 39 (1); mitochondrial pyruvate carrier deficiency (2); Wolfram syndrome 2 (2); mitochondrial complex III deficiency (16); mitochondrial complex V (ATP synthase) deficiency (11); sensory ataxic neuropathy, dysarthria, and ophthalmoparesis (1); optic atrophy 1 (4); GRACILE syndrome (1); sarcosinemia (1); Friedreich ataxia (3); pyruvate decarboxylase deficiency (10); cytochrome-c oxidase deficiency disease (38); Leber hereditary optic neuropathy (13); Mitochondrial Cytopathy (50); Succinate-Coa Ligase Deficiency (2); Encephalopathy due to Defective Mitochondrial and Peroxisomal Fission (4); carbamoyl phosphate synthetase I deficiency disease (2)
Further genes annotated only to more specific terms: 313
Evidence codes: IEA electronic annotation

Associated genes (14):
- mccc2.L (methylcrotonyl-CoA carboxylase subunit 2 L homeolog): implicated via orthology, IEA based on MCCC2 (Hsa)
- cpt2.S (carnitine palmitoyltransferase 2 S homeolog): implicated via orthology, IEA based on CPT2 (Hsa)
- cpt2.L (carnitine palmitoyltransferase 2 L homeolog): implicated via orthology, IEA based on CPT2 (Hsa)
- atp5f1b.S (ATP synthase F1 subunit beta S homeolog): implicated via orthology, IEA based on ATP5F1B (Hsa)
- tomm70.S (to translocase of outer mitochondrial membrane 70 S homeolog): implicated via orthology, IEA based on TOMM70 (Hsa)
- atp5f1b.L (ATP synthase F1 subunit beta L homeolog): implicated via orthology, IEA based on ATP5F1B (Hsa)
- slc25a3.S (solute carrier family 25 member 3 S homeolog): implicated via orthology, IEA based on SLC25A3 (Hsa)
- hadhb.S (hydroxyacyl-CoA dehydrogenase trifunctional multienzyme complex subunit beta S homeolog): implicated via orthology, IEA based on HADHB (Hsa)
- hadhb.L (hydroxyacyl-CoA dehydrogenase trifunctional multienzyme complex subunit beta L homeolog): implicated via orthology, IEA based on HADHB (Hsa)
- dguok.L (deoxyguanosine kinase L homeolog): implicated via orthology, IEA based on DGUOK (Hsa)
- mccc2.S (methylcrotonyl-CoA carboxylase subunit 2 S homeolog): implicated via orthology, IEA based on MCCC2 (Hsa)
- slc25a3.L (solute carrier family 25 member 3 L homeolog): implicated via orthology, IEA based on SLC25A3 (Hsa)
- dguok.S (deoxyguanosine kinase S homeolog): implicated via orthology, IEA based on DGUOK (Hsa)
- dars2.L (aspartyl-tRNA synthetase 2, mitochondrial L homeolog): implicated via orthology, IEA based on DARS2 (Hsa)
